# Renin angiotensin system

Organism: Rattus norvegicus
Source: Wikipathways, Enrichment Map gene sets

Genes (54):
Agtr1a, Enpep, Pak3, Stat3, Mapk1, Grb2, Ikbkb, Fos, Pak2, Jak2, Cma1, Nln, Itpr3, Mapk8, Pak5, Mme, Ace, Plcb1, Map2k7, Mapk3, Ptk2b, Ren, Elk1, Pak4, Map3k1,
Ctsg, Itpr1, Ctsa, Map2k4, Anpep, Ikbkg, Prkaca, Agt, Agtr2, Raf1, Itpr2, Mapk13, Rac1, Jun, Ptk2, Shc1, Pik3ca, Ace2, Cpa3, Pak1, Mapk10, Prkcq, Atf2, Pak6, Lnpep,
Mapk9, Mas1, Ptgir, Rela

Identifier: WP376
